# floral organ, flower

Organism: Oryza sativa
Source: Plant Cell Marker DataBase
Tissue: flower

Markers, experimental evidence (7):
- LOC_Os10g05750: PMID 19830390
- LOC_Os03g11600: PMID 21444646
- LOC_Os01g10504: PMID 21444646
- LOC4336857 (probable transcription factor FL): PMID 27838799
- LOC_Os01g03840: PMID 19453444
- LOC_Os05g11414: PMID 25675970
- LOC_Os01g52680: PMID 22891238

Plant Ontology: PO:0025395
